PTPN2 (Homo sapiens): relations recorded in curated interaction databases

PTPN2 interacts with ACKR2 (BioGRID) [PMID 33961781]; ADRM1 (BioGRID) [PMID 28675297]; AHCYL1 (BioGRID) [PMID 28675297]; ANKRD52 (BioGRID) [PMID 28675297]; ANP32B (BioGRID) [PMID 27432908, 28675297]; ANP32CP (BioGRID) [PMID 27432908]; ANP32E (BioGRID) [PMID 27432908]; APLP2 (IntAct/BioGRID) [PMID 27880917, 28675297]; APP (IntAct/BioGRID) [PMID 27880917]; ASGR1 (IntAct/BioGRID) [PMID 28514442, 33961781]; ATP2A1 (BioGRID) [PMID 34079125]; B4GAT1 (IntAct/BioGRID) [PMID 28514442, 33961781]; BAG3 (BioGRID) [PMID 23824909]; BCAP31 (BioGRID) [PMID 34079125]; BICD2 (BioGRID) [PMID 27432908]; BRD4 (BioGRID) [PMID 32416067]; BRIX1 (BioGRID) [PMID 27432908]; BYSL (BioGRID) [PMID 27432908]; C3AR1 (IntAct/BioGRID) [PMID 28514442, 33961781]; C5AR2 (IntAct/BioGRID) [PMID 28514442, 33961781]; C8orf33 (BioGRID) [PMID 27432908]; CA9 (BioGRID) [PMID 28692057]; CALU (IntAct/BioGRID) [PMID 27880917]; CASKIN1 (BioGRID) [PMID 27432908]; CDC42 (IntAct) [PMID 16293614].
PTPN2 interacts with CDK1 (HPRD) [PMID 15030318]; CDK2 (HPRD) [PMID 15030318]; CDK5 (HPRD) [PMID 15030318]; CKAP4 (BioGRID) [PMID 34079125]; COIL (BioGRID) [PMID 33961781]; COL5A1 (IntAct/BioGRID) [PMID 26186194, 28514442, 33961781]; CORO1C (IntAct/BioGRID) [PMID 28330616]; CRYAA (BioGRID) [PMID 24453475]; CSPG5 (IntAct/BioGRID) [PMID 27880917, 33961781]; CTLA4 (BioGRID) [PMID 33961781]; DBN1 (IntAct/BioGRID) [PMID 28330616]; DDA1 (BioGRID) [PMID 37689310]; DDX39A (BioGRID) [PMID 32393512]; DERL1 (BioGRID) [PMID 34079125]; DIMT1 (BioGRID) [PMID 27432908]; DNAJC1 (BioGRID) [PMID 33957083]; DNAJC10 (BioGRID) [PMID 27432908]; DNAJC16 (BioGRID) [PMID 33957083]; DNAJC25 (BioGRID) [PMID 33957083]; DUSP10 (BioGRID) [PMID 27432908]; EGFR (BioGRID/HPRD) [PMID 9488479, 11514572]; EIF2S1 (BioGRID) [PMID 27432908]; EIF5A (IntAct/BioGRID) [PMID 28330616]; ELOVL5 (BioGRID) [PMID 34079125]; EMD (BioGRID) [PMID 34079125].
PTPN2 interacts with ERGIC1 (BioGRID) [PMID 34079125]; ERGIC2 (BioGRID) [PMID 34079125]; EXOSC4 (BioGRID) [PMID 27432908]; FAM20C (BioGRID) [PMID 32149426]; FAM220A (BioGRID) [PMID 26026268]; FKBP4 (HPRD) [PMID 15509512]; FTSJ3 (BioGRID) [PMID 27432908]; G3BP1 (BioGRID) [PMID 27432908]; GADD45GIP1 (BioGRID) [PMID 27432908]; GAR1 (BioGRID) [PMID 27432908]; GHR (IntAct/BioGRID/HPRD) [PMID 12907755]; GJB1 (BioGRID) [PMID 30401746]; GJD3 (BioGRID) [PMID 34079125]; GOLGB1 (IntAct) [PMID 16595549]; GOLIM4 (IntAct/BioGRID) [PMID 27880917]; GOLM2 (IntAct/BioGRID) [PMID 27880917]; GRSF1 (BioGRID) [PMID 27432908]; GTPBP10 (BioGRID) [PMID 27432908]; H2BC10 (BioGRID) [PMID 34079125]; H2BC4 (BioGRID) [PMID 34079125]; H2BC6 (BioGRID) [PMID 34079125]; H2BC7 (BioGRID) [PMID 34079125]; H2BC8 (BioGRID) [PMID 34079125]; HADHA (IntAct/BioGRID) [PMID 27880917]; HARS1 (IntAct/BioGRID) [PMID 27880917].
PTPN2 interacts with HMGB1 (IntAct/BioGRID) [PMID 31694235]; HMGN5 (IntAct/BioGRID) [PMID 27880917]; HNRNPM (IntAct/BioGRID) [PMID 30021884]; HSD17B11 (BioGRID) [PMID 34079125]; HSD3B7 (BioGRID) [PMID 34079125]; HSPA8 (BioGRID) [PMID 32687490]; HSPD1 (BioGRID) [PMID 22939629]; INSR (IntAct/HPRD) [PMID 12612081, 15192089]; ITGA1 (BIND/IntAct/HPRD) [PMID 15592458]; JAK1 (HPRD) [PMID 11909529]; JAK3 (HPRD) [PMID 11909529]; KATNB1 (BioGRID) [PMID 22939629]; KPNA1 (IntAct/BioGRID) [PMID 27432908, 27880917, 28675297]; KPNA5 (BioGRID) [PMID 27432908, 28675297]; KPNA6 (IntAct/BioGRID) [PMID 27432908, 27880917, 28675297]; KPNB1 (BioGRID/HPRD) [PMID 9261175]; LMAN1 (IntAct) [PMID 16595549]; LMNA (BioGRID) [PMID 34079125]; LNPK (BioGRID) [PMID 34079125]; LRPPRC (BioGRID) [PMID 28675297]; LRRC59 (BioGRID) [PMID 34079125]; METTL13 (BioGRID) [PMID 26344197]; MOSPD2 (IntAct) [PMID 29858488]; MRM3 (BioGRID) [PMID 27432908]; MYO1C (IntAct/BioGRID) [PMID 28330616].
PTPN2 interacts with NMNAT1 (BioGRID) [PMID 27432908]; NSUN5 (BioGRID) [PMID 27432908]; NUP153 (BioGRID) [PMID 28675297]; NUP155 (BioGRID) [PMID 34079125]; NUP50 (IntAct/BioGRID) [PMID 27880917, 28675297]; OCLN (BioGRID) [PMID 26090670]; OTULINL (BioGRID) [PMID 31056421]; PAAF1 (BioGRID) [PMID 28675297]; PANX1 (BioGRID) [PMID 34079125]; PARP1 (BioGRID) [PMID 35013556]; PCYT2 (BioGRID) [PMID 35831314]; PDGFRB (HPRD) [PMID 14966296]; PIPSL (BioGRID) [PMID 28675297]; PLEKHA4 (BioGRID) [PMID 31091453]; PNO1 (BioGRID) [PMID 27432908]; PRKN (BioGRID) [PMID 35256949]; PSMA1 (BioGRID) [PMID 28675297]; PSMA2 (BioGRID) [PMID 28675297]; PSMA3 (BioGRID) [PMID 28675297]; PSMA4 (BioGRID) [PMID 28675297]; PSMA5 (BioGRID) [PMID 28675297]; PSMA6 (BioGRID) [PMID 28675297]; PSMB1 (BioGRID) [PMID 28675297]; PSMB2 (BioGRID) [PMID 28675297]; PSMB3 (BioGRID) [PMID 28675297].
PTPN2 interacts with PSMB4 (BioGRID) [PMID 28675297]; PSMB5 (BioGRID) [PMID 28675297]; PSMB7 (BioGRID) [PMID 28675297]; PSMC1 (IntAct/BioGRID) [PMID 26496610, 27880917, 28675297]; PSMC2 (IntAct/BioGRID) [PMID 27880917, 28675297]; PSMC3 (BioGRID) [PMID 28675297]; PSMC3IP (BioGRID) [PMID 27432908]; PSMC4 (IntAct/BioGRID) [PMID 27880917, 28675297]; PSMC5 (IntAct/BioGRID) [PMID 27880917, 28675297, 35271311]; PSMC6 (IntAct/BioGRID) [PMID 27880917, 28675297]; PSMD1 (IntAct/BioGRID) [PMID 27880917, 28675297]; PSMD10 (IntAct/BioGRID) [PMID 27880917, 28675297, 33961781]; PSMD11 (BioGRID) [PMID 28675297]; PSMD12 (BioGRID) [PMID 28675297]; PSMD13 (BioGRID) [PMID 27432908, 28675297]; PSMD14 (IntAct/BioGRID) [PMID 26496610, 28675297]; PSMD2 (IntAct/BioGRID) [PMID 27880917, 28675297]; PSMD3 (BioGRID) [PMID 28675297]; PSMD4 (IntAct/BioGRID) [PMID 27114451, 27880917, 28675297]; PSMD6 (IntAct/BioGRID) [PMID 27880917, 28675297]; PSMD7 (BioGRID) [PMID 28675297]; PSMD8 (BioGRID) [PMID 27432908, 28675297]; PTPN1 (IntAct/BioGRID) [PMID 28330616, 32877691]; PTPN20 (BioGRID) [PMID 27432908]; PTPN6 (BioGRID) [PMID 26344197].
PTPN2 interacts with PXMP2 (BioGRID) [PMID 34079125]; RAB9A (BioGRID) [PMID 34079125]; RAC2 (BioGRID) [PMID 31871319]; RBM34 (BioGRID) [PMID 27432908]; RCL1 (BioGRID) [PMID 27432908]; RHOA (BioGRID) [PMID 31871319]; RHOC (BioGRID) [PMID 31871319]; RHOG (BioGRID) [PMID 31871319]; RPL3L (BioGRID) [PMID 27432908]; RPN1 (BioGRID) [PMID 34079125]; RPN2 (BioGRID) [PMID 34079125]; RPP30 (BioGRID) [PMID 27432908]; SEC61B (BioGRID) [PMID 32788342, 34079125]; SEC62 (BioGRID) [PMID 34079125]; SEC63 (BioGRID) [PMID 33957083]; SETD7 (IntAct/BioGRID) [PMID 27880917]; SFN (IntAct/BioGRID) [PMID 15778465]; SHC1 (BioGRID/HPRD) [PMID 9488479]; SLC39A4 (IntAct/BioGRID) [PMID 26186194, 28514442, 33961781]; SLC39A5 (IntAct/BioGRID) [PMID 28514442, 33961781]; SNRNP40 (BioGRID) [PMID 37689310]; SPRYD4 (BioGRID) [PMID 33961781]; SRC (BIND/BioGRID/HPRD) [PMID 15696169]; SSR1 (BioGRID) [PMID 34079125]; ST7 (BioGRID) [PMID 29395067].
PTPN2 interacts with STAT1 (BioGRID/HPRD) [PMID 12138178, 12171910, 19171783]; STAT3 (BioGRID/HPRD) [PMID 12359225, 26026268, 29386185, 31488827, 35091679, 36523164 and 1 more]; STAT5A (HPRD) [PMID 11773439]; STAT5B (HPRD) [PMID 11773439]; STAT6 (BioGRID) [PMID 17210636]; STRA6 (BioGRID) [PMID 33961781]; STX17 (BioGRID) [PMID 23006999]; TCTN2 (IntAct/BioGRID) [PMID 26638075]; TFB1M (BioGRID) [PMID 27432908]; TMED10 (IntAct/BioGRID) [PMID 16595549]; TMED9 (IntAct/BioGRID) [PMID 16595549]; TMEM17 (IntAct/BioGRID) [PMID 26638075]; TMEM216 (IntAct/BioGRID) [PMID 26638075]; TMOD3 (IntAct/BioGRID) [PMID 28330616]; TMPO (BioGRID) [PMID 34079125]; TMT1A (BioGRID) [PMID 34079125]; TNFSF18 (BioGRID) [PMID 33961781]; TNFSF8 (IntAct/BioGRID) [PMID 28514442, 33961781]; TPM4 (IntAct/BioGRID) [PMID 28330616]; TRAF2 (BIND/BioGRID) [PMID 15696169]; TRIM28 (BioGRID) [PMID 29955894]; TRIM67 (BioGRID) [PMID 36215168]; TRMT61B (BioGRID) [PMID 27432908]; TSPAN31 (BioGRID) [PMID 33961781]; TXNDC5 (BioGRID) [PMID 27432908].
PTPN2 interacts with TXNL1 (BioGRID) [PMID 28675297]; UBC (BioGRID) [PMID 28190767]; UBE3A (BioGRID) [PMID 22645313]; UBE3C (BioGRID) [PMID 28675297]; UCHL5 (IntAct/BioGRID) [PMID 19615732]; USP47 (BioGRID) [PMID 28675297]; VARS1 (BioGRID) [PMID 26344197]; WASL (IntAct) [PMID 16293614]; ZC3HAV1L (BioGRID) [PMID 27432908]; ZRANB1 (BioGRID) [PMID 35944360].
PTPN2 is in a complex with ITGA1 (CORUM) [PMID 15592458]; ITGB1 (CORUM) [PMID 15592458].